ZSCAN9 (zinc finger and SCAN domain containing 9)
Homo sapiens, ChEA3 tissue library, lymphatic

Content: genes co-expressed with the factor in samples of this tissue

Co-expressed genes (300):
ZSCAN21, STAP1, OSBPL3, TRIM34, APOBEC3C, METTL14, MRFAP1L1, SAXO6, IST1, POLR2J4, ZNF287, MRPL9, USP4, ABI1, HSH2D, VPS72, RP1-121G13.3, NMI, APOBEC3G, CNOT8, ZNF625-ZNF20, C1GALT1, SFR1, NGDN, PPCDC,
TES, CXCR5, RTP4, CWC27, ISY1, IRF9, EIF2B1, ZKSCAN4, ZNF184, HARS2, UPRT, DAXX, YWHAZ, CD52, TSEN15, ACTL6A, ZNF671, KLRK1, TTC31, CACYBPP2, MGME1, HDAC9, ARL14EP, GEMIN7, ZSCAN26,
ZSCAN16, MYL12A, CAPG, ETAA1, AP3B1, NRM, TFB1M, STK26, SHLD3, GNPDA2, HNRNPA3P7, ZC3H11B, TRIM21, DCLRE1C, FYTTD1, DUSP12, SLU7, TYW2, TMPRSS3, GLRA3, PACC1, TMEM186, NDUFAF7, RPA2, TEC,
UBE3B, ZNF271P, LA16C-3G11.7, MYD88, ZFP36L1, ZNF33A, DHX35, RP11-134F2.8, SEPTIN7, ZBTB9, MARS2, FANCF, RTN4IP1, MLLT10P1, TINF2, POLR1F, EDC3, MFF, IRF2, ZNF16, ANP32E, GORAB, PET117, IDH3B, MAPDA,
HDAC8, TASL, SMARCE1, EMBP1, ACTG1P1, ZNF195, ATF7IP2, PTPN7, MIS18A, ENTPD1, ACTR3, JAGN1, ANXA6, VPS45, PSMD10, DRG1, COMMD3, AAGAB, CH17-258A22.4, GIT2, CTD-2132N18.3, ZNF691, POC5, IL2RG, PARP2,
PDHB, PMS2P5, AATF, RNF34, HTATSF1, SAAL1, FRG1BP, SLA, CPAP, PPIH, TMEM218, METTL18, RP11-452D12.1, ABCA11P, TEX30, TXK, XBP1P1, PIM2, KBTBD8, CDK7, HCLS1, RPL15P18, ELP1, DCAF4, MSANTD4,
CEP83, APTX, CD53, PCMT1, RP11-500M8.7, EXOSC10, LPXN, ACTG1P14, UBIAD1, ZNF836, POLH, SS18, CIAO1, ERCC3, PRH1, APOO, LDHAP4, HARS1, RBM22, CCDC12, EPS15L1, YAE1, RBPJ, PSME2, C5orf63,
CCR6, CASP6, CNBP, PJA1, TBK1, CD58, TRIM60P18, GAB3, GPR18, RP11-686D22.3, ZCCHC4, CS, GOT2P3, RPS19P3, RAC2, ACAT2, OSGEP, PSMC2, PSME2P2, SLC61A1, PSMB8, ZNF354A, ZKSCAN8, ARL6IP5, DCAF11,
DPY30, RAD18, C18ORF21, CNOT9, TFIP11, RP11-849F2.7, ZNF7, CKLF-CMTM1, AAAS, EEF1B2P1, CWC25, SPCS2P4, PSMA4, CLP1, HPS3, MRPL16, CCDC28A, CCDC97, PARP9, RNF4, MAT2B, POM121L14P, MPHOSPH6, UBLCP1, RP11-5N19.3,
IRF5, TOR1A, SLC35D1, COMMD8, MTND5P2, RP11-599B13.6, BRCC3, AC141586.5, TPP2, CLIC1, TRAFD1, DAZAP2, ZNF804A, GPR68, ARPC3, M6PR, SPDYE8, TSG101, DUS4L, RP11-248J23.7, SPDYE11, AGK, TADA1, NCR1, AHSA1,
LDAH, TIMM23, ACOT13, SCYL3, PTPRCAP, TRAF5, TRMT61B, AC013264.1, CASP9, B9D2, ZNF597, HIRIP3, THG1L, ZNF138, STK17B, POLR3F, REEP5, AP1AR, EXOSC3P1, IL23A, UBA3, RP11-313P13.4, TNFSF4, RP11-366M4.11, FAM120B,
ANKRA2, BMS1P16, DARS1, TSPYL4, RPL5P32, ZNF830, CKLF, PPP1R11, LDHAL6CP, SMC6, TSNAX, SH2D1B, PIGS, TAPBP, RORC, RP11-217O12.1, SLC35B3, DDX27, TRIP4, ORMDL2, ID2, RFC2, TTC9C, ACP1, RP11-109L13.1
